TCMDC-125544
Homo sapiens, DGIdb

Targets (12):
- ATXN2 (ataxin 2): DTC
- BAZ2B (bromodomain adjacent to zinc finger domain 2B): DTC
- CACNA1H (calcium voltage-gated channel subunit alpha1 H): DTC
- CBX1 (chromobox 1): DTC
- EHMT2 (euchromatic histone lysine methyltransferase 2): DTC
- GLP1R (glucagon like peptide 1 receptor): DTC
- HTT (huntingtin): DTC
- IDH1 (isocitrate dehydrogenase (NADP(+)) 1): DTC
- KDM4A (lysine demethylase 4A): DTC
- NPSR1 (neuropeptide S receptor 1): DTC
- S1PR2 (sphingosine-1-phosphate receptor 2): DTC
- SMAD3 (SMAD family member 3): DTC
